# TG(22:0/20:2n6/20:4(8Z,11Z,14Z,17Z))

Organism: Homo sapiens
Source: Harmonizome dataset HMDB Metabolites of Enzymes
Set type: metabolite
Association: protein-metabolite associations by manual literature curation
Measurement: association by literature curation

Genes (34):
APOA4 CPT2 CES1 PNLIP APOA1 PNPLA3 MTTP DGAT1 CETP APOE PNLIPRP2 APOA5 PLB1 MOGAT3 APOB APOC3 CD36 MOGAT1 LIPG LIPA MGLL P4HB CPT1A DGAT2 PNPLA4
PNLIPRP1 LPL CEL CPT1B SLC27A1 LIPF MOGAT2 LIPE LIPC

Link: http://www.hmdb.ca/metabolites/HMDB46701
